Organism: Homo sapiens
Source: Harmonizome dataset GO Biological Process Annotations 2023
Set type: biological process
Association: gene-biological process associations from curated gene annotations
Measurement: association by literature curation

Genes (25):
AKAP6 CALM1 CALM2 CALM3 CAMK2D CASQ2 CLIC2 DMD FKBP1A FKBP1B GSTM2 GSTO1 HRC JPH1 JPH2 JPH3 JPH4 JSRP1 NOS1 PDE4D PKD2 PRKACA SELENON SRI TRDN

Gene list: regulation of ryanodine-sensitive calcium-release channel activity
Any process that modulates the activity of a ryanodine-sensitive calcium-release channel. The ryanodine-sensitive calcium-release channel catalyzes the transmembrane transfer of a calcium ion by a channel that opens when a ryanodine class ligand has been bound by the channel complex or one of its constituent parts. (Gene Ontology, GO_0060314)
Link: http://amigo.geneontology.org/amigo/term/GO_0060314
